# SMARCA2 (SWI/SNF related BAF chromatin remodeling complex subunit ATPase 2)

Organism: Homo sapiens
Source: TransmiR v3, literature

Activated microRNAs (1):
- hsa-mir-302a: PC-3, ChIP; PMID 30790683
